Organism: Rattus norvegicus
Source: Alliance of Genome Resources disease annotations
Evidence codes: IEA electronic annotation

Associated genes (3):
- F5 (coagulation factor V): implicated via orthology, IEA based on F5 (Hsa)
- Fip1l1 (factor interacting with PAPOLA and CPSF1): implicated via orthology, IEA based on FIP1L1 (Hsa)
- Pdgfra (platelet derived growth factor receptor alpha): implicated via orthology, IEA based on PDGFRA (Hsa)

Further genes annotated to more specific terms (12):
- Adam8 (ADAM metallopeptidase domain 8)
- Ccl12 (C-C motif chemokine ligand 12)
- Ccl17 (C-C motif chemokine ligand 17)
- Ccl2 (C-C motif chemokine ligand 2)
- Cxcl10 (C-X-C motif chemokine ligand 10)
- Cxcl9 (C-X-C motif chemokine ligand 9)
- Ighe (immunoglobulin heavy constant epsilon)
- Il10 (interleukin 10)
- Il1rn (interleukin 1 receptor antagonist)
- Il5 (interleukin 5)
- Ptgdr2 (prostaglandin D2 receptor 2)
- Scgb1a1 (secretoglobin family 1A member 1)

Disease: hypereosinophilic syndrome
A leukocyte disease that is characterized by high numbers of eosinophils which over time enter various tissues, eventually damaging organs.
Identifier: DOID:999
Synonyms: eosinophilic leukemia; Eosinophilic Leukemias; eosinophilic leukocytosis; HES; Hypereosinophilic Syndromes; Loeffler's endocarditis
Parent terms: is a syndrome; is a Eosinophilia
Child terms with annotated genes: pulmonary eosinophilia (12)
